# OMP

Organism: Homo sapiens
Source: Harmonizome dataset Pathway Commons Protein-Protein Interactions
Set type: interacting protein
Association: protein-protein associations from low-throughput or high-throughput protein-protein interaction data
Measurement: association by data aggregation

olfactory marker protein. Olfactory marker protein is uniquely associated with the mature olfactory receptor neurons in many vertebrate species from fish to man. The OMP gene structure and protein sequence are highly conserved between mouse, rat and human. Results of the mouse knockout studies show that OMP-null mice are compromised in their ability to respond to odor stimuli, and that OMP represents a novel modulatory component of the odor detection/signal transduction cascade. [provided by RefSeq, Jul 2008] (NCBI Entrez Gene Database, 4975)

Genes (2):
- BEX1 (brain expressed X-linked 1)
- BEX2 (brain expressed X-linked 2)

Link: http://www.ncbi.nlm.nih.gov/gene/4975
